# the cancer related genes

Organism: Homo sapiens
Source: Enrichr library Enrichr Users Contributed Lists 2020
Set type: gene lists contributed by users
Resource: https://maayanlab.cloud/Enrichr

Genes (29):
ADGRF5, BIN1, BPGM, CCL20, CD74, CLIC6, COBLL1, FBP1, FBXL16, FN1, HLA-DRA, IGFBP2, IL36G, KRT78, L1CAM, LAYN, LBH, LMO3, MMP7, MSLN, NDNF, NR3C2, OLR1, PARM1, PGBD5,
RNASE1, SBSN, SLC34A2, SPOCK2
